Nonclassical Monocyte CL0000875
Homo sapiens, Enrichr library Azimuth Cell Types 2021

Set type: marker genes of a cell type
Resource: https://azimuth.hubmapconsortium.org/

Genes (10):
NAAA, CTSS, LST1, LILRB2, SPN, COTL1, LYPD2, BID, AIF1, FCGR3A
